Transcription factor: MYNN (myoneurin)
Species: Homo sapiens
Database: ChEA3 tissue library, adipose
Content: genes co-expressed with the factor in samples of this tissue

Co-expressed genes (300):
HCFC2, KRR1, ZBTB6, SMARCAD1, ZBTB11, TBC1D23, ZBTB41, NUP54, LRRC40, TRIM23, EXOC5, SNX14, DHX40, ZNF24, ZMYM1, ITCH, ETAA1, TTC33, CMTR2, IMPACT, ARL5A, CEP44, TSLIG2, STAM2, SCFD1,
TBK1, ATF2, ELMOD2, UFL1, CPNE3, VEZT, ZBTB33, SLC35A5, NKAPD1, KLHL28, NUDT12, URI1, ZNF227, SOCS4, TRMT1L, G2E3, FPGT, ODR4, CUL5, ZBTB1, RBAK, ZNF770, OTUD6B, ZNF181, AP1AR,
ZNF354C, POLR2M, ARHGAP12, PRPF40A, APPBP2, ATE1, MAP3K7, FYTTD1, DNAJB14, TFAM, TRIQK, RNF139, ABHD13, SNRNP48, APPL1, TSNAX, ATAD1, BBS7, RAB33B, ALKBH8, ZNF12, TRMT11, SLC30A9, FHIP2A, EFCAB7,
FBXO28, RLIG1, LMBRD2, PMS1, DNAJC24, CHIC1, SPAST, CDC27, TMX3, ZNF146, RYK, CGGBP1, EEF1AKMT2, SLC10A7, METTL14, DCAF17, RNF170, SMAD5, RECQL, HELQ, LTN1, CASD1, REEP3, NAA30, CEP120,
ZNF615, LAMTOR3, TAF9B, ING3, FBXO38, ZNF501, WASHC4, NAA50, FAM114A2, ARB2A, IPMK, CHUK, ASB7, C2orf69, MIER3, DDX59, LIG4, ZNF25, EIF2A, UFM1, CEBPZ, BTBD1, SREK1IP1, RMP64, PPP1CB,
SEPSECS, ABRAXAS2, ZZZ3, MATR3, PTAR1, CEP57, NUP133, ELP2, TAF2, ACAP2, ZFAND1, ZNF230, UTP23, ZNF197, USO1, RB1CC1, NUDT21, COMMD2, ACTR6, PPIL4, BMI1, CHM, RBM7, TRAPPC11, TM9SF3,
ANKIB1, NAA16, VPS50, DCUN1D4, GTPBP10, BNIP2, SKIC3, CBR4, TRAPPC13, KATNBL1, WDR5B, MTREX, PDIK1L, CAPZA2, PIBF1, FKTN, ZNF84, MAPK8, THUMPD2, MED21, COIL, ATP6V1C1, IFT74, RNF138, ANKRA2,
OXR1, FAR1, TMEM106B, FAM133B, ZMYM5, PDS5A, CGRRF1, SDAD1, TRMT13, CCNC, BLZF1, TANK, SENP6, RASA2, ZNF92, MFSD8, CEP20, FBXL3, PRIMPOL, ATP11C, UCHL5, AZI2, ZFR, BIRC2, TRMT10A,
ANKRD13C, ANKRD49, ERGIC2, PRKD3, ZNF420, ZFP1, TWF1, KIAA1586, ABCD3, PCGF5, CNOT7, AGPS, RANBP6, BTAF1, YES1, ZNF597, FAM8A1, SLC25A40, HAUS6, POLR3F, ANGEL2, C11orf58, CDC40, FSD1L, RNMT,
PSMC6, USP47, AFTPH, FOXN2, ARL13B, MOB4, RAB3GAP2, GORAB, ALG6, BCLAF1, ZNF502, THAP1, RSL24D1, HSF2, PRKAR1A, MSANTD4, TMA16, TUBE1, MAP3K2, SLC25A46, ZNF350, ARL14EP, CHMP2B, TRMT5, TBL1XR1,
ARMCX5, ZNF461, ATG4C, RCBTB1, PUS10, NBN, SACM1L, ZNF680, LZTFL1, PPP2R3C, BBS10, RBM45, PPWD1, USP1, GSKIP, NXT2, ZNF148, SOCS6, THAP12, BIVM, FBXO3, LEMD3, GIN1, SHLD2, ZC3H15,
LARP1B, UBA3, RPAP3, CRBN, ARL1, INTS8, MINDY2, PDCD6IP, POT1, METTL18, LRRC34, DPY19L4, TENT2, CCDC25, SIKE1, SPIN1, FASTKD2, EDEM3, SMU1, IFT57, ZCCHC10, MTDH, CCNT1, CUL2, GPBP1
